# regulation of intracellular transport

Organism: Homo sapiens
Source: miEAA, miRPathDB GO Biological process mature

microRNAs (19):
hsa-miR-1208, hsa-miR-125a-5p, hsa-miR-126-3p, hsa-miR-128-3p, hsa-miR-155-3p, hsa-miR-184, hsa-miR-196b-5p, hsa-miR-200c-5p, hsa-miR-203a-3p, hsa-miR-221-3p, hsa-miR-223-3p, hsa-miR-27a-3p, hsa-miR-30c-5p, hsa-miR-34a-5p, hsa-miR-3617-5p, hsa-miR-378a-3p, hsa-miR-4761-3p, hsa-miR-550a-3p, hsa-miR-9-5p
